Gene set: PMC6815046-13073 2019 678 MOESM3 ESM.xlsx-CDKL5-Unnamed 0 CDKL5
Species: Homo sapiens
Database: Enrichr library Rummagene kinases
Study: PMC6815046
Set type: gene sets mined from supplementary tables of open-access papers
Resource: https://rummagene.com/

Genes (36):
ARHGEF7, ARRB1, ATXN1, CALM1, CDKL5, CNKSR2, DLG3, DLG4, DLGAP1, DLGAP4, ERC2, GIT1, GRIA2, GRIA3, GRIN2A, GRIN2B, GRM5, HOMER1, HTT, IRS2, KCNQ5, KIAA1549L, MAP2K4, MAPK1, NUMBL,
PAK3, PPFIA2, PRKCE, PTPN11, RPS6KA3, SHANK2, SORBS2, SPTBN1, SYNGAP1, YWHAB, YWHAG
